# regulation of vitamin D receptor signaling pathway

Organism: Sus scrofa
Source: Gene Ontology annotations
Aspect: biological process
Evidence codes: IEA electronic annotation

Any process that modulates the frequency, rate or extent of vitamin D receptor signaling pathway activity.

Genes annotated directly (1):
- SNW1 (SNW domain containing 1): involved in, IEA

Further genes annotated to more specific terms (6):
- VDR (vitamin D receptor)
- METTL1 (methyltransferase 1, tRNA methylguanosine)
- SNAI2 (snail family transcriptional repressor 2)
- RXRA (retinoid X receptor alpha)
- KANK2 (KN motif and ankyrin repeat domains 2)
- MN1 (MN1 proto-oncogene, transcriptional regulator)

Identifier: GO:0070562
Synonyms: regulation of VDR signaling pathway; regulation of vitamin D receptor signalling pathway
Parent terms: is a regulation of response to nutrient levels; is a regulation of intracellular signal transduction
Regulates: regulates vitamin D receptor signaling pathway
Child terms with annotated genes: negative regulation of vitamin D receptor signaling pathway (2); positive regulation of vitamin D receptor signaling pathway (5)
